Compound: NVP-BHG712 (part 2 of 2)
Species: Homo sapiens
Database: Probes & Drugs

Targets, continued:
- POTEE: biochemical pActivity 5.3
- ATP5PO: biochemical pActivity 4.53
- FKBP3: biochemical pActivity 4.92
- CCNT1: biochemical pActivity 7.78
- OSBPL3: biochemical pActivity 6.11
- NOP56: biochemical pActivity 4.88
- RUVBL1 (RuvB like AAA ATPase 1): biochemical pActivity 5.37
- RBBP5: biochemical pActivity 4.67
- TUBB3: biochemical pActivity 5.51
- COX14: biochemical pActivity 8.3
- LRRC59: biochemical pActivity 6.79
- TNK2: biochemical pActivity 6.01
- COX6C: biochemical pActivity 4.79
- NAT10: biochemical pActivity 9.52
- RPL35A: biochemical pActivity 7.41
- DPM1: biochemical pActivity 4.41
- RPS6: biochemical pActivity 7.84
- NOM1: biochemical pActivity 8.49
- ACLY: biochemical pActivity 4.91
- FAM120A: biochemical pActivity 5.33
- SIK2: biochemical pActivity 5.96
- LPCAT1 (lysophosphatidylcholine acyltransferase 1): biochemical pActivity 6.05
- DSP: biochemical pActivity 4.65
- MTDH: biochemical pActivity 5.35
- PRKD3 (protein kinase D3): biochemical pActivity 7.14
- MRPS17: biochemical pActivity 6.41
- BAZ1A: biochemical pActivity 6.27
- PDCD11: biochemical pActivity 7.47
- SYPL1: biochemical pActivity 5.21
- SLC25A3: biochemical pActivity 4.42
- PDCD2L: biochemical pActivity 5.36
- PFN1: biochemical pActivity 5.4
- HNRNPL: biochemical pActivity 4.79
- MCM4: biochemical pActivity 4.13
- CSDE1 (cold shock domain containing E1): biochemical pActivity 4.14
- PUF60: biochemical pActivity 4.96
- MAP3K11: biochemical pActivity 6.91
- TUBGCP2: biochemical pActivity 6.79
- AIFM1: biochemical pActivity 8.27
- NAP1L1: biochemical pActivity 5.51
- FLAD1: biochemical pActivity 6.0
- EPHB3: biochemical pActivity 6.93; cellular pActivity 8.22
- EIF3D: biochemical pActivity 4.56
- DARS1: biochemical pActivity 7.25
- SSBP1: biochemical pActivity 8.21
- EPHA2: biochemical pActivity 8.18; cellular pActivity 8.18
- TNPO3: biochemical pActivity 4.72
- HADH: biochemical pActivity 8.2
- TKT: biochemical pActivity 6.78
- YTHDF2: biochemical pActivity 7.17
- CDK13: biochemical pActivity 4.75
- SPTAN1: biochemical pActivity 7.1
- CALR: biochemical pActivity 4.61
- CLPTM1L (CLPTM1 like): biochemical pActivity 8.09
- MT-CO2: biochemical pActivity 6.35
- MAP2K3: biochemical pActivity 8.43
- RAB10: biochemical pActivity 6.07
- CISD2 (CDGSH iron sulfur domain 2): biochemical pActivity 5.51
- HSP90AB1 (heat shock protein 90 alpha family class B member 1): biochemical pActivity 9.26
- RANBP1: biochemical pActivity 5.44
- CROCC: biochemical pActivity 6.97
- MYO1G: biochemical pActivity 8.66
- NUP160: biochemical pActivity 6.06
- EEF2: biochemical pActivity 5.39
- NDUFA5: biochemical pActivity 5.31
- TRIM28: biochemical pActivity 4.23
- ERCC2: biochemical pActivity 6.75
- EPHA5: biochemical pActivity 7.98; cellular pActivity 8.55
- MAPKAPK5: biochemical pActivity 4.61
- COG6: biochemical pActivity 6.57
- HNRNPAB: biochemical pActivity 7.67
- CCDC47: biochemical pActivity 6.87
- PARP1: biochemical pActivity 5.15
- PAIP1: biochemical pActivity 5.09
- ACTR2: biochemical pActivity 6.76
- MAP1B: biochemical pActivity 7.61
- TPP2: biochemical pActivity 4.27
- AKT1: biochemical pActivity 4.52
- FES: biochemical pActivity 8.15
- DDC: biochemical pActivity 7.39
- COPG2: biochemical pActivity 5.13
- RPS3: biochemical pActivity 8.41
- YWHAE: biochemical pActivity 5.21
- LGALS3BP: biochemical pActivity 5.0
- MAP3K20: biochemical pActivity 6.17
- EIF2B3: biochemical pActivity 4.99
- PCK2: biochemical pActivity 6.4
- STRA6: biochemical pActivity 7.4
- STK26: biochemical pActivity 6.63
- MAP4K1 (mitogen-activated protein kinase kinase kinase kinase 1): biochemical pActivity 5.42
- MRPS7: biochemical pActivity 5.14
- HACD2: biochemical pActivity 4.63
- DLAT: biochemical pActivity 5.59
- PDIA3: biochemical pActivity 5.52
- EIF2B5: biochemical pActivity 5.29
- CUL3: biochemical pActivity 7.82
- SRP9: biochemical pActivity 5.27
- MYH9 (myosin heavy chain 9): biochemical pActivity 6.12
- MAPK3: biochemical pActivity 7.52
- IDH3A: biochemical pActivity 6.08
- HCCS: biochemical pActivity 7.05
- EZR: biochemical pActivity 5.14
- TESK2: biochemical pActivity 9.11
- XPO5: biochemical pActivity 7.32
- BCR (BCR activator of RhoGEF and GTPase): biochemical pActivity 6.63
- GTF2F2: biochemical pActivity 5.14
- RPL11: biochemical pActivity 7.4
- PIGK: biochemical pActivity 5.46
- ORMDL3: biochemical pActivity 5.22
- EIF4G1: biochemical pActivity 7.62
- HSPD1: biochemical pActivity 8.39
- CTSB: biochemical pActivity 4.22
- CERS2 (ceramide synthase 2): biochemical pActivity 7.17
- HNRNPA2B1 (heterogeneous nuclear ribonucleoprotein A2/B1): biochemical pActivity 7.08
- SRP19: biochemical pActivity 4.99
- STRAP: biochemical pActivity 6.64
- DERA (deoxyribose-phosphate aldolase): biochemical pActivity 5.51
- SLC25A6: biochemical pActivity 5.66
- PSMD8: biochemical pActivity 5.05
- NEK9: biochemical pActivity 7.14
- PRPF8: biochemical pActivity 4.03
- RPN2: biochemical pActivity 6.06
- RBM28: biochemical pActivity 7.68
- U2SURP: biochemical pActivity 7.71
- CCNT2: biochemical pActivity 4.95
- RPL23A: biochemical pActivity 6.98
- DCTPP1: biochemical pActivity 5.31
- ATP2A2: biochemical pActivity 5.01
- TIMM44: biochemical pActivity 6.35
- AKT3: biochemical pActivity 8.27
- CALM1: biochemical pActivity 6.96
- ATP5F1B: biochemical pActivity 6.05
- RPS6KA4: biochemical pActivity 8.06
- PDHB (pyruvate dehydrogenase E1 subunit beta): biochemical pActivity 5.53
- RASSF2: biochemical pActivity 7.82
- TPR: biochemical pActivity 4.98
- PRKAB1: biochemical pActivity 5.67
- CPS1: biochemical pActivity 4.93
- ALG8: biochemical pActivity 7.42
- HDAC1: biochemical pActivity 5.24
- ZCCHC8: biochemical pActivity 4.77
- MRPL9: biochemical pActivity 5.02
- AP1G1: biochemical pActivity 6.79
- ABCB7: biochemical pActivity 7.21
- PRKG1: biochemical pActivity 8.9
- PTMS: biochemical pActivity 7.41
- CUL1: biochemical pActivity 9.35
- GAK: biochemical pActivity 5.65
- PROX1 (prospero homeobox 1): biochemical pActivity 5.18
- XPO4: biochemical pActivity 8.24
- CAND1: biochemical pActivity 6.96
- NOC2L: biochemical pActivity 6.2
- CHEK1: biochemical pActivity 5.96
- ERAP1: biochemical pActivity 5.21
- SCFD1: biochemical pActivity 6.77
- PGM2: biochemical pActivity 6.54
- LSM12: biochemical pActivity 8.32
- MAPRE2: biochemical pActivity 7.52
- RIPK3: biochemical pActivity 5.61
- H1-10: biochemical pActivity 5.14
- XRN2: biochemical pActivity 6.26
- CPT1A: biochemical pActivity 8.85
- PSMA5 (proteasome 20S subunit alpha 5): biochemical pActivity 5.67
- DKC1: biochemical pActivity 5.5
- SLK: biochemical pActivity 7.71
- NEK2: biochemical pActivity 8.12
- WDR5: biochemical pActivity 7.28
- ATP5ME: biochemical pActivity 4.7
- PSMD7 (proteasome 26S subunit, non-ATPase 7): biochemical pActivity 5.38
- SKP2: biochemical pActivity 5.36
- ZC3H11A: biochemical pActivity 6.83
- LASP1: biochemical pActivity 8.33
- CDIPT: biochemical pActivity 9.0
- CAMK2D: biochemical pActivity 7.65
- CDK7: biochemical pActivity 7.61
- LNPK: biochemical pActivity 4.81
- NAP1L4 (nucleosome assembly protein 1 like 4): biochemical pActivity 5.04
- SEC16A: biochemical pActivity 8.17
- GART: biochemical pActivity 4.47
- LATS1: biochemical pActivity 8.83
- SAMHD1: biochemical pActivity 8.44
- PITPNB: biochemical pActivity 5.77
- KDELR1: biochemical pActivity 4.45
- MRPS2 (mitochondrial ribosomal protein S2): biochemical pActivity 5.31
- SCAMP2 (secretory carrier membrane protein 2): biochemical pActivity 5.17
- IKBKE (inhibitor of nuclear factor kappa B kinase subunit epsilon): biochemical pActivity 7.12
- ARPC5: biochemical pActivity 5.46
- CDC42BPG: biochemical pActivity 4.76
- EIF3A: biochemical pActivity 6.27
- UQCRC1: biochemical pActivity 4.18
- MST1R: biochemical pActivity 7.16
- CLN6 (CLN6 transmembrane ER protein): biochemical pActivity 4.97
- CSNK1G3: biochemical pActivity 5.66
- RPL26: biochemical pActivity 5.21
- PRKAG2: biochemical pActivity 4.43
- MATR3: biochemical pActivity 4.51
- GAR1: biochemical pActivity 6.74
- PPIH (peptidylprolyl isomerase H): biochemical pActivity 5.69
- TBL3: biochemical pActivity 5.5
- PSMD2: biochemical pActivity 5.5
- RAB5B: biochemical pActivity 4.74
- EPDR1: biochemical pActivity 6.58
- BZW1: biochemical pActivity 6.24
- ACACB: biochemical pActivity 6.78
- DSG1: biochemical pActivity 4.32
- HNRNPH1: biochemical pActivity 5.23
- LMTK2: biochemical pActivity 5.62
- PPT1: biochemical pActivity 4.51
- PURB: biochemical pActivity 8.1
- MNAT1: biochemical pActivity 8.07
- MAPK11: biochemical pActivity 7.73
- STT3B: biochemical pActivity 6.2
- TPP1: biochemical pActivity 5.47
- DECR1: biochemical pActivity 5.44
- SELENOI (selenoprotein I): biochemical pActivity 5.81
- RASSF5: biochemical pActivity 5.2
- MDH2: biochemical pActivity 7.7
- ATP5F1A: biochemical pActivity 5.83
- TPI1: biochemical pActivity 6.74
- NDUFB10: biochemical pActivity 5.93
- MARS1: biochemical pActivity 7.09
- MTX2: biochemical pActivity 8.0
- DNAJA3: biochemical pActivity 9.01
- HSP90AB2P: biochemical pActivity 7.95
- TIMM10: biochemical pActivity 7.61
- RBM3: biochemical pActivity 4.87
- SLC25A5: biochemical pActivity 5.59
- CDK3: biochemical pActivity 6.87
- XPO1: biochemical pActivity 6.67
- IRAK4 (interleukin 1 receptor associated kinase 4): biochemical pActivity 6.44
- AP3B1: biochemical pActivity 6.25
- ZKSCAN2: biochemical pActivity 6.03
- TMEM165: biochemical pActivity 5.05
- YWHAQ: biochemical pActivity 7.7
- ASPH: biochemical pActivity 6.64
- ACAD10: biochemical pActivity 4.96
- RPS24: biochemical pActivity 6.45
- YBX3: biochemical pActivity 4.81
- S100A6: biochemical pActivity 6.93
- UBE2L3: biochemical pActivity 5.24
- PRKCD: biochemical pActivity 5.44
- RPS11: biochemical pActivity 7.6
- UNC119: biochemical pActivity 6.48
- PRDX3 (peroxiredoxin 3): biochemical pActivity 6.78
- PCNA: biochemical pActivity 5.45
- PTK2 (protein tyrosine kinase 2): biochemical pActivity 5.37
- RPS15: biochemical pActivity 5.39
- ZC3HAV1 (zinc finger CCCH-type containing, antiviral 1): biochemical pActivity 4.88
- PTBP1: biochemical pActivity 5.51
- GSK3B: biochemical pActivity 5.73
- PRCP (prolylcarboxypeptidase): biochemical pActivity 5.17
- DHX29: biochemical pActivity 4.82
- UQCRC2: biochemical pActivity 8.23
- CUL5: biochemical pActivity 6.33
- SMC4: biochemical pActivity 5.13
- PAK6: biochemical pActivity 6.96
- TRAF2: biochemical pActivity 5.59
- AZI2 (5-azacytidine induced 2): biochemical pActivity 7.57
- NOP58: biochemical pActivity 7.54
- PABPC1: biochemical pActivity 5.47
- H1-5: biochemical pActivity 5.4
- LARS1: biochemical pActivity 5.33
- RPL17: biochemical pActivity 5.18
- ORC3: biochemical pActivity 4.64
- HSPH1: biochemical pActivity 5.52
- CTR9: biochemical pActivity 5.24
- BCAP31: biochemical pActivity 7.16
- EBNA1BP2: biochemical pActivity 6.53
- BMPR2 (bone morphogenetic protein receptor type 2): biochemical pActivity 5.59
- IQGAP1: biochemical pActivity 5.33
- YWHAG: biochemical pActivity 8.36
- PDCD6 (programmed cell death 6): biochemical pActivity 5.88
- FN3K: biochemical pActivity 5.14
- MRPS18B: biochemical pActivity 4.81
- ATR: biochemical pActivity 5.35
- PSMC2: biochemical pActivity 4.08
- CSNK1G2: biochemical pActivity 7.06
- RPL18A (ribosomal protein L18a): biochemical pActivity 7.01
- ADAR: biochemical pActivity 8.33
- IPO4: biochemical pActivity 5.2
- TCP1: biochemical pActivity 7.63
- ACADVL: biochemical pActivity 6.68
- PGRMC1: biochemical pActivity 6.19
- TUBB4A: biochemical pActivity 8.2
- ELAVL1: biochemical pActivity 7.97
- FDFT1: biochemical pActivity 5.42
- LMNA: biochemical pActivity 5.27
- MAVS: biochemical pActivity 5.28
- RPL38: biochemical pActivity 5.08
- CIT (citron rho-interacting serine/threonine kinase): biochemical pActivity 6.11
- SEC23B: biochemical pActivity 5.03
- PGK1: biochemical pActivity 5.28
- RABL3: biochemical pActivity 5.39
- PPHLN1: biochemical pActivity 6.47
- ACOX3: biochemical pActivity 8.45
- AP2B1: biochemical pActivity 4.92
- OSTC: biochemical pActivity 4.81
- SLC39A14: biochemical pActivity 8.47
- FLNA: biochemical pActivity 5.1
- ELOVL5: biochemical pActivity 5.54
- HADHA: biochemical pActivity 6.06
- CLIC1: biochemical pActivity 4.84
- PRPH: biochemical pActivity 7.39
- SNRNP200 (small nuclear ribonucleoprotein U5 subunit 200): biochemical pActivity 5.21
- PSMA4: biochemical pActivity 6.82
- OCIAD1: biochemical pActivity 8.22
- ACVR1B: biochemical pActivity 7.12
- HNRNPA0: biochemical pActivity 5.36
- AHNAK: biochemical pActivity 5.32
- CDK4: biochemical pActivity 9.22
- MAP4K2: biochemical pActivity 7.92
- TOP1: biochemical pActivity 7.37
- NUDT5: biochemical pActivity 5.44
- ATAD3A: biochemical pActivity 8.05
- PDS5A: biochemical pActivity 6.01
- PPA1: biochemical pActivity 5.07
- RPS23: biochemical pActivity 8.06
- ATL3 (atlastin GTPase 3): biochemical pActivity 5.94
- MARK4: biochemical pActivity 7.09
- MACF1: biochemical pActivity 5.29
- RAB7A: biochemical pActivity 5.18
- PCCA: biochemical pActivity 6.24
- COG1 (component of oligomeric golgi complex 1): biochemical pActivity 8.41
- PMS2: biochemical pActivity 4.05
- SMARCA1: biochemical pActivity 8.27
- EIF3G: biochemical pActivity 8.33
- FKBP4: biochemical pActivity 5.05
- ZNF436-AS1: biochemical pActivity 5.35
- TNK1: biochemical pActivity 5.09
- PTMA: biochemical pActivity 4.96
- HSP90B1: biochemical pActivity 5.46
- RPS29 (ribosomal protein S29): biochemical pActivity 6.97
- MBOAT1: biochemical pActivity 6.09
- QARS1 (glutaminyl-tRNA synthetase 1): biochemical pActivity 6.97
- FANCD2: biochemical pActivity 5.71
- KHSRP: biochemical pActivity 6.0
- CTSD: biochemical pActivity 4.23
- STAU1: biochemical pActivity 5.64
- TFAM: biochemical pActivity 4.77
- TAOK2: biochemical pActivity 4.85
- OPA1: biochemical pActivity 6.55
- FRK: biochemical pActivity 6.13
- TTN: biochemical pActivity 7.3
- NFKB1: biochemical pActivity 6.18
- NUTF2: biochemical pActivity 8.66
- SRSF3: biochemical pActivity 5.97
- RPS2: biochemical pActivity 7.09
- CDK17: biochemical pActivity 4.88
- CSNK1E: biochemical pActivity 5.44
- CAPZA1: biochemical pActivity 6.52
- SLC3A2: biochemical pActivity 5.27
- CYRIB: biochemical pActivity 5.31
- RPL27A: biochemical pActivity 5.23
- TPM3: biochemical pActivity 5.25
- ARPC4: biochemical pActivity 4.72
- CDR2: biochemical pActivity 5.03
- MTHFD1 (methylenetetrahydrofolate dehydrogenase, cyclohydrolase and formyltetrahydrofolate synthetase 1): biochemical pActivity 4.52
- PACSIN2: biochemical pActivity 6.24
- NEK1: biochemical pActivity 5.81
- PIP4K2C: biochemical pActivity 6.58
- CUL4B: biochemical pActivity 5.75
- TFB2M: biochemical pActivity 6.63
- DNAJC13: biochemical pActivity 4.99
- USP7: biochemical pActivity 8.21
- CDK6: biochemical pActivity 5.14
- ALDH1B1: biochemical pActivity 8.03
- H1-0: biochemical pActivity 6.12
- GPAA1 (glycosylphosphatidylinositol anchor attachment 1): biochemical pActivity 4.25
- VMP1: biochemical pActivity 4.52
- RAB5C: biochemical pActivity 4.72
- PIGS (phosphatidylinositol glycan anchor biosynthesis class S): biochemical pActivity 7.53
- SLC35B2: biochemical pActivity 7.66
- ALK: biochemical pActivity 8.91
- ITGA6 (integrin subunit alpha 6): biochemical pActivity 7.79
- CDK9: biochemical pActivity 5.49
- NDUFAF4: biochemical pActivity 8.82
- ITGB4: biochemical pActivity 5.46
- SUN2: biochemical pActivity 4.87
- ALDOA: biochemical pActivity 5.4
- NOLC1: biochemical pActivity 7.86
- CLK2: biochemical pActivity 4.12
- ERN1 (endoplasmic reticulum to nucleus signaling 1): biochemical pActivity 8.37
- PUM2: biochemical pActivity 6.48
- PHB1 (prohibitin 1): biochemical pActivity 5.2
- ACAD9: biochemical pActivity 4.37
- EIF3L: biochemical pActivity 5.6
- LDHA: biochemical pActivity 8.04
- COPA: biochemical pActivity 6.9
- UGGT1: biochemical pActivity 4.26
- TRA2B: biochemical pActivity 7.92
- MYO1F: biochemical pActivity 5.35
- RPS21: biochemical pActivity 4.22
- CCNI: biochemical pActivity 5.01
- COMT: biochemical pActivity 4.67
- MRPS27: biochemical pActivity 7.0
- SMARCC2: biochemical pActivity 4.66
- GMFG: biochemical pActivity 4.24
- RAB8A: biochemical pActivity 4.63
- RAB14: biochemical pActivity 5.54
- COG4: biochemical pActivity 5.34
- RPS27L: biochemical pActivity 5.19
- SYVN1: biochemical pActivity 6.79
- SDC2: biochemical pActivity 4.92
- PDXK: biochemical pActivity 8.29
- TARBP1 (tRNA guanosine 2 -O-methyltransferase TARBP1): biochemical pActivity 4.74
- EIF4B: biochemical pActivity 6.35
- EPHA1: biochemical pActivity 7.06; cellular pActivity 6.52
- RPN1: biochemical pActivity 6.89
- HNRNPD (heterogeneous nuclear ribonucleoprotein D): biochemical pActivity 5.94
- SDHB: biochemical pActivity 4.03
- BRAF: biochemical pActivity 5.44
- RPS19: biochemical pActivity 6.19
- CARD19: biochemical pActivity 6.48
- MRPL12: biochemical pActivity 5.11
- PRKACB: biochemical pActivity 5.76
- CAMK2B: biochemical pActivity 5.58
- COG2: biochemical pActivity 5.46
- PRDX6: biochemical pActivity 4.18
- PTAR1: biochemical pActivity 7.81
- PRKAB2 (protein kinase AMP-activated non-catalytic subunit beta 2): biochemical pActivity 7.5
- UBAP2L: biochemical pActivity 4.88
- MTCL3: biochemical pActivity 4.92
- MTOR: biochemical pActivity 4.94
- TBC1D15: biochemical pActivity 6.21
- NDUFS7: biochemical pActivity 8.51
- PIM1: biochemical pActivity 7.61
- VAMP8: biochemical pActivity 5.74
- ILF3: biochemical pActivity 5.03
- PRDX2 (peroxiredoxin 2): biochemical pActivity 5.1
- PTDSS1: biochemical pActivity 5.2
- PKMYT1: biochemical pActivity 8.14
- PHAX: biochemical pActivity 5.46
- MAPK7: biochemical pActivity 5.5
- SACK1E: biochemical pActivity 6.95
- SFXN1: biochemical pActivity 5.46
- SRRT: biochemical pActivity 5.95
- USP24: biochemical pActivity 4.5
- KPNA2: biochemical pActivity 5.13
- WDR1: biochemical pActivity 5.57
- THEM6: biochemical pActivity 5.77
- RPL31: biochemical pActivity 4.83
- TMEM161A: biochemical pActivity 7.36
- OTUB1: biochemical pActivity 5.42
- GARS1: biochemical pActivity 7.43
- EPB41L2: biochemical pActivity 8.27
- COG8: biochemical pActivity 8.38
- MAP3K2: biochemical pActivity 7.16
- BMP2K: biochemical pActivity 8.93
- MCM5: biochemical pActivity 5.19
- PASK: biochemical pActivity 4.87
- UBE2G2: biochemical pActivity 8.38
- CPSF1: biochemical pActivity 8.01
- SLC25A1: biochemical pActivity 5.36
- EPHB6: biochemical pActivity 6.0; cellular pActivity 5.35
- DYNLL1: biochemical pActivity 8.11
- CDC42BPB: biochemical pActivity 6.21
- KDR: cellular pActivity 5.38
- RPS12: biochemical pActivity 6.77
- MSI2: biochemical pActivity 8.91
- C1QBP: biochemical pActivity 7.46
- TMPO: biochemical pActivity 5.47
- BUB3 (BUB3 mitotic checkpoint protein): biochemical pActivity 8.28
- MRPS23: biochemical pActivity 4.7
- DDB1: biochemical pActivity 6.92
- DNM2 (dynamin 2): biochemical pActivity 4.66
- MARK2: biochemical pActivity 7.81
- MAP3K6: biochemical pActivity 5.98
- ARL1: biochemical pActivity 9.14
- MARK3: biochemical pActivity 4.83
- HK1: biochemical pActivity 8.26
- CHLSN: biochemical pActivity 7.82
- MAP2K5: biochemical pActivity 5.28
- STIP1: biochemical pActivity 5.42
- TANK: biochemical pActivity 5.07
- ACSL3: biochemical pActivity 5.24
- HMOX2 (heme oxygenase 2): biochemical pActivity 5.39
- PSMC4: biochemical pActivity 5.21
- TUBB4B: biochemical pActivity 5.57
- RNASEH1 (ribonuclease H1): biochemical pActivity 4.89
- VAT1 (vesicle amine transport 1): biochemical pActivity 5.1
- RHOT2: biochemical pActivity 5.94
- VCP: biochemical pActivity 5.29
- STK3 (serine/threonine kinase 3): biochemical pActivity 4.96
- H1-2: biochemical pActivity 6.68
- MDH1: biochemical pActivity 4.04
- MAT2A: biochemical pActivity 4.95
- STK11 (serine/threonine kinase 11): biochemical pActivity 5.7
- SLC35E1: biochemical pActivity 8.36
- EFTUD2: biochemical pActivity 6.97
- PSMB2: biochemical pActivity 5.48
- ZP1: biochemical pActivity 8.62
- PDGFRB: biochemical pActivity 10.05
- RPL27: biochemical pActivity 5.28
- MELK: biochemical pActivity 7.81
- MAGT1: biochemical pActivity 6.49
- NUP205: biochemical pActivity 5.65
- RPS6KA6 (ribosomal protein S6 kinase A6): biochemical pActivity 6.51
- TBK1: biochemical pActivity 7.92
- SCD: biochemical pActivity 8.33
- RPL4: biochemical pActivity 5.33
- RPL8: biochemical pActivity 7.3
- GALC: biochemical pActivity 5.5
- IRAK1: biochemical pActivity 5.05
- MMS19: biochemical pActivity 6.01
- TUBA4A: biochemical pActivity 7.92
- MAP4K5: biochemical pActivity 5.42
- SNAP23: biochemical pActivity 4.98
- MAP3K4: biochemical pActivity 5.27
- GSTO1: biochemical pActivity 5.39
- EIF5B: biochemical pActivity 4.38
- MCM6: biochemical pActivity 4.96
- MET: biochemical pActivity 5.85
- EEF1E1: biochemical pActivity 6.78
- RAF1: biochemical pActivity 6.4
- KATNAL2: biochemical pActivity 7.42
- FLT3: biochemical pActivity 8.56
- PPP2R2A: biochemical pActivity 5.43
- NEK7: biochemical pActivity 6.45
- RDX: biochemical pActivity 8.7
- MAPK10: biochemical pActivity 4.56
- RPL14: biochemical pActivity 6.73
- SCAMP3: biochemical pActivity 8.54
- DAD1: biochemical pActivity 4.85
- PSMD12 (proteasome 26S subunit, non-ATPase 12): biochemical pActivity 5.5
- NDUFS1: biochemical pActivity 6.12
- DPP7: biochemical pActivity 8.28
- SPTLC1: biochemical pActivity 6.21
- SIN3A: biochemical pActivity 4.32
- UBE2I: biochemical pActivity 4.32
- PHKB: biochemical pActivity 4.89
- UBXN1 (UBX domain protein 1): biochemical pActivity 4.62
- ARHGDIB: biochemical pActivity 4.33
- RPL30: biochemical pActivity 7.59
- SDF4: biochemical pActivity 6.29
- LAMP2 (lysosome associated membrane protein 2): biochemical pActivity 7.42
- BMPR1A: biochemical pActivity 6.28
- NDUFS3: biochemical pActivity 5.32
- DHCR7: biochemical pActivity 7.85
- NNT: biochemical pActivity 4.41
- RSU1: biochemical pActivity 4.03
- LYN: biochemical pActivity 6.17
- RPLP1: biochemical pActivity 7.9
- MT-ATP8: biochemical pActivity 4.34
- CYFIP2: biochemical pActivity 5.21
- SHMT2: biochemical pActivity 4.24
- PFKP: biochemical pActivity 5.02
- AP2A1: biochemical pActivity 6.7
- FSCN1: biochemical pActivity 7.73
- SDAD1: biochemical pActivity 7.23
- PDCD6IP (programmed cell death 6 interacting protein): biochemical pActivity 5.31
- RPS27 (ribosomal protein S27): biochemical pActivity 5.12
- FGFR1: biochemical pActivity 5.08
- NCBP2: biochemical pActivity 8.78
- RRM1: biochemical pActivity 5.78
- SLC25A4: biochemical pActivity 5.79
- UBE3A: biochemical pActivity 5.17
- LARP1: biochemical pActivity 4.55
- HNRNPUL1 (heterogeneous nuclear ribonucleoprotein U like 1): biochemical pActivity 6.04
- GFM1: biochemical pActivity 7.03
- BZW2: biochemical pActivity 7.78
- SSR1: biochemical pActivity 4.91
- YWHAH: biochemical pActivity 7.68
- NAA15: biochemical pActivity 4.93
- GRAMD1A: biochemical pActivity 4.6
- RTN4: biochemical pActivity 8.28
- CDK12: biochemical pActivity 8.99
- NUMA1: biochemical pActivity 9.51
- ACP1 (acid phosphatase 1): biochemical pActivity 4.17
- TAOK3: biochemical pActivity 5.34
- SLC16A1: biochemical pActivity 7.32
- GSR (glutathione-disulfide reductase): biochemical pActivity 5.05
- KLHL6: biochemical pActivity 7.38
- FBL: biochemical pActivity 5.26
- RRBP1: biochemical pActivity 4.95
- STMN2: biochemical pActivity 8.36
- UBE3C: biochemical pActivity 7.94
- TPRKB: biochemical pActivity 4.49
- PARP16: biochemical pActivity 8.8
- NSUN2: biochemical pActivity 4.31
- PRKDC (protein kinase, DNA-activated, catalytic subunit): biochemical pActivity 6.54
- SERBP1: biochemical pActivity 7.56
- PI4KA: biochemical pActivity 4.73
- HSPE1: biochemical pActivity 4.47
- TAGLN2: biochemical pActivity 5.5
- RCN1: biochemical pActivity 6.67
- MACO1: biochemical pActivity 7.07
- KTN1: biochemical pActivity 5.32
- YARS1: biochemical pActivity 6.8
- AURKA: biochemical pActivity 5.65
- PRKAA1: biochemical pActivity 5.08
- DBH: biochemical pActivity 5.66
- COX5A (cytochrome c oxidase subunit 5A): biochemical pActivity 5.44
- BTK: biochemical pActivity 5.71
- EGFR: biochemical pActivity 7.04
- VKORC1L1: biochemical pActivity 5.23
- GCN1: biochemical pActivity 7.07
- DYNC1H1: biochemical pActivity 5.89
- SNX2: biochemical pActivity 10.0
- ACVR1: biochemical pActivity 8.82
- TBC1D5: biochemical pActivity 4.62
- ROCK2: biochemical pActivity 7.76
- RIPK2: biochemical pActivity 5.08
- MAN2B1: biochemical pActivity 4.08
- CDC5L: biochemical pActivity 5.01
- AGPS: biochemical pActivity 8.8
- TARS1: biochemical pActivity 8.28
- RPL7: biochemical pActivity 7.78
- HLA-B: biochemical pActivity 8.01
- TM9SF4: biochemical pActivity 5.01
- GTPBP4: biochemical pActivity 5.53
- RPS5: biochemical pActivity 6.75
- S100A11: biochemical pActivity 5.51
- ECPAS: biochemical pActivity 4.96
- CYFIP1: biochemical pActivity 8.25
- SUGT1 (SGT1 assembly cochaperone of MIS12 kinetochore complex): biochemical pActivity 4.76
- WFS1: biochemical pActivity 5.57
- CAB39: biochemical pActivity 6.8
- HADHB: biochemical pActivity 6.18
- NBAS: biochemical pActivity 7.39
- SRSF6: biochemical pActivity 5.22
- MRPS34: biochemical pActivity 7.55
- AP2M1: biochemical pActivity 5.29
- HNRNPK: biochemical pActivity 7.25
- STK4: biochemical pActivity 5.68
- DDX17: biochemical pActivity 6.9
- IMMT: biochemical pActivity 5.24
- ERN2: biochemical pActivity 5.67
